# demyelinating disease

Organism: Xenopus laevis
Source: Alliance of Genome Resources disease annotations
Evidence codes: IEA electronic annotation

A central nervous system disease that is characterized by damage to the myelin sheath present around nerve axons.

Associated genes (6):
- myc.L (MYC proto-oncogene, bHLH transcription factor L homeolog): implicated via orthology, IEA based on MYC (Hsa)
- myc.S (MYC proto-oncogene, bHLH transcription factor S homeolog): implicated via orthology, IEA based on MYC (Hsa)
- nefl.L (neurofilament light chain L homeolog): marker via orthology, IEA based on NEFL (Hsa)
- nefl.S (neurofilament light chain S homeolog): marker via orthology, IEA based on NEFL (Hsa)
- ptgs2.L (prostaglandin-endoperoxide synthase 2 L homeolog): marker via orthology, IEA based on PTGS2 (Hsa)
- ptgs2.S (prostaglandin-endoperoxide synthase 2S homeolog): marker via orthology, IEA based on PTGS2 (Hsa)

Further genes annotated to more specific terms (224):
ptpn22.L, b4galt6.L, b4galt5.L, mphosph9.L, cd86.L, mag.L, gstm1.S, ciita.L, klc1.L, ccl5.L, cmpk2.S, notch4.S, klc1.S, mbp.S, kif5a.L, bche.L, rhoa.L, h6pd.L, col1a1.L, ctsb.S, ctla4.S, tubb4a.L, ctss.L, gstp1.L, acan.S,
hcrt.S, mal.L, pla2g7.L, hepacam.L, tmem63a.L, nog.L, nog.S, pnmt.S, hycc1.L, ifng.L, eprs1.S, igf2.S, gjc2.L, pmp22.S, cd40.S, apoa1.L, hsp90ab1.S, polg.L, cd36.L, prf1.L, bdnf.L, irf5.L, aqp1.L, ufm1.L, aqp4.L,
cd28.L, agt.L, grn.L, hdac1.S, cav1.S, tnf.L, rhoa.2.S, irf5.S, degs1.L, cnp.S, edn1.S, mlc1.L, sox2.L, mmp19.L, fas.S, pnmt.L, sh2d2a.L, cntf.L, apoa4.L, polr1a.L, hdac1.L, galc.L, tnf.S, hspd1.L, chia.S,
cd28.S, tmem106b.L, adamts14.L, cldn11.L, adamts14.S, col1a1.S, gc.S, ifng.S, tnfrsf1a.S, serpine1.L, polr3k.S, gdnf.L, phactr2.S, sox2.S, polr3b.S, cd36.S, ache.L, hikeshi.L, gdnf.S, rhoa.S, il6.S, rgma.L, cd40.L, plp1.L, kif5a.S,
jag1.L, gprc5b.L, arsa.2.L, ndufs2.S, kif1b.L, gprc5b.S, ngfr.S, ngfr.L, bdnf.S, il1b.L, mal.S, ctss.S, il1b.S, gli1.S, tmem106b.S, ctla4.L, cav1.L, clec16a.L, adipoq.L, bchel.S, nectin2.L, aqp1.S, tnfrsf1a.L, degs1.S, phactr2.L,
tmem63a.S, slc11a1.L, hspd1.S, faslg.S, plp1.S, mmp9.2.L, jag1.S, clec16a.S, serpine1.S, ache.S, ctsb.L, ccl5.S, cfh.L, nefh.S, polr1c.L, vdr.L, gabra3.L, hspa8.L, il6.L, b4galt5.S, apoa1.S, tmem163.S, cxcl8a.S, polr3a.L, slc35b2.S,
agt.S, il4r.S, nefh.L, chit1.S, aimp1.L, atp11a.L, bcl2l2.L, b4galt6.S, havcr1.L, igf2.L, acan.L, hepacam.S, apoa4.S, atp11a.S, gli1.L, gstt1.L, mmp9.2.S, edn1.L, gjc2.S, cnp.L, aimp1.S, vdr.S, hsp90ab1.L, cldn11.S, il21r.S,
arsa.S, adipoq.S, cmpk2.L, ptprc.S, tubb4a.S, hcrt.L, cfh.S, eprs1.L, rnf220.L, aqp4.S, bcl2l2.S, rars1.S, rgma.S, faslg.L, a2m.S, sh2d2a.S, mmp9.S, ufm1.S, rnf220.S, vps11.L, arsa.L, mbp.L, aimp2.S, pmp22.L, aimp2.L,
il21r.L, slc35b2.L, hycc1.S, shh.L, tmem163.L, shh.S, bchel.L, mag.S, psap.L, bche.S, psap.S, cd86.S, cxcl8a.L, ptprc.L, tap2.L, nectin2.S, h6pd.S, grm8l.S, ciita.S, vps11.S, kif1b.S, slc25a12.L, il4r.L, ndufs2.L

Identifier: DOID:3213
Synonyms: Clinically Isolated CNS Demyelinating Syndrome; demyelinating diseases; Demyelinating Disorder; Demyelinating Disorders; Demyelination; Demyelinations
Parent terms: is a neurodegenerative disease
Child terms with annotated genes: polyradiculoneuropathy (13); central pontine myelinolysis (4); progressive multifocal leukoencephalopathy (2); Demyelinating Autoimmune Diseases, CNS (163); Hereditary Central Nervous System Demyelinating Diseases (61)
